Organism: Drosophila melanogaster
Source: Gene Ontology annotations
Aspect: biological process
Evidence codes: IBA biological aspect of ancestor; IEA electronic annotation; IGI genetic interaction

Genes annotated directly (7):
- Lis-1 (Lissencephaly-1): involved in, IGI with DCTN1-p150 PMID:10993674; IGI with Dhc64C PMID:10993674
- DCTN2-p50 (Dynactin 2, p50 subunit): involved in, IBA
- Dhc98D (Dynein heavy chain at 89D): involved in, IEA
- Arp1 (Actin-related protein 1): involved in, IBA
- btv (beethoven): involved in, IEA
- CG7744 (uncharacterized protein): involved in, IBA
- kl-2 (male fertility factor kl2): involved in, IEA

Further genes annotated to more specific terms (9):
- Dred (Dctn1-related)
- Arp10 (Actin-related protein 10)
- DCTN1-p150 (Dynactin 1, p150 subunit)
- DCTN3-p24 (Dynactin 3, p24 subunit)
- cpb (capping protein beta)
- DCTN6-p27 (Dynactin 6, p27 subunit)
- cpa (capping protein alpha)
- DCTN5-p25 (Dynactin 5, p25 subunit)
- DCTN4-p62 (Dynactin 4, p62 subunit)

GO term: nuclear migration along microtubule
The directed movement of the nucleus along microtubules within the cell, mediated by motor proteins.
Identifier: GO:0030473
Synonyms: microtubule cytoskeleton-dependent nuclear positioning; microtubule cytoskeleton-dependent nucleus positioning; microtubule-dependent nuclear positioning; microtubule-dependent nucleus positioning; microtubule-mediated nuclear migration; nuclear migration, microtubule-mediated
Parent terms: is a nuclear migration; is a organelle transport along microtubule
Child terms with annotated genes: dynein-driven meiotic oscillatory nuclear movement (11)
